myelofibrosis
Homo sapiens, Harmonizome dataset GeneRIF Biological Term Annotations

A myeloma that is located_in the bone marrow which results_in bone marrow being replaced by fibrous (scar) tissue. (Human Disease Ontology, DOID_4971)

Set type: biological term
Association: gene-biological term associations from literature-supported statements describing functions of genes
Measurement: association by literature curation

Genes (81):
ASXL1, BMP1, BMP6, BMP7, CALR, CD14, CD177, CD34, CEACAM6, CEACAM8, CRP, CXCL12, CXCL8, CXCR1, CXCR2, CXCR4, DNMT3A, ENG, ERCC2, ETV6, EZH2, FKBP5, GATA1, HDAC11, HDAC9,
HMGA2, IDH1, IDH2, IL15, IL17A, JAK2, KIT, KRT7, LDHA, LDHB, LOX, LOXL1, LOXL2, LTBP1, LYN, MCAM, MMP13, MMP14, MMP8, MPL, MTHFR, MTOR, NFE2, NOG, NPM1,
NR3C1, ORAI1, ORAI2, ORAI3, PDGFB, PHF20, PML, PRG2, PTH, RARB, RUNX1, SLCO2A1, SOCS3, SRSF2, STAT3, STAT5A, STIM1, STIM2, TAC1, TEK, TET2, TGFB1, THBS1, TNF, TNFRSF11B,
TP53, TPO, TRPC1, TRPC4, VEGFA, ZFPM1
